GO term: isocitrate lyase activity
Species: Aspergillus nidulans FGSC A4
Database: Gene Ontology annotations
Description: Catalysis of the reaction: isocitrate = glyoxylate + succinate.
Identifier: GO:0004451
Parent terms: is a oxo-acid-lyase activity
Aspect: molecular function
Evidence codes: IBA biological aspect of ancestor; IEA electronic annotation; ISO sequence orthology; ISS sequence or structural similarity

Genes annotated directly (3):
- ANIA_03805 (isocitrate lyase/PEP mutase family protein): enables, IEA
- mclA: enables, IEA
- acuD: enables, IBA; IEA; ISO PMID:1531185; ISS
